GO term: acetylglutamate kinase activity
Species: Saccharomyces cerevisiae S288C
Database: Gene Ontology annotations
Description: Catalysis of the reaction: ATP + N-acetyl-L-glutamate = ADP + N-acetyl-L-glutamate-5-phosphate.
Identifier: GO:0003991
Parent terms: is a kinase activity; is a phosphotransferase activity, carboxyl group as acceptor
Aspect: molecular function
Evidence codes: IBA biological aspect of ancestor; IDA direct assay; IEA electronic annotation; RCA reviewed computational analysis

Genes annotated directly (1):
- ARG56 (bifunctional acetylglutamate kinase/N-acetyl-gamma-glutamyl-phosphate reductase): enables, IDA PMID:1851947; IEA; IBA; RCA (part of L-arginine biosynthetic process; occurs in cytosol; has input ATP(4-); has input N-acetyl-L-glutamate(2-); has output ADP(3-))

Complexes and other annotated entities (1):
- N-acetylglutamate synthase NAGS/NAGK complex: enables, IDA PMID:11553611
